Organism: Caenorhabditis elegans
Source: WormBase anatomy annotations

Genes expressed here (4):
- egl-18 (Putative transcription factor egl-18): WBPaper00004833
- hcp-3 (Histone H3-like centromeric protein hcp-3): enriched, WBPaper00061340 | uncertain, WBPaper00005281
- ten-1 (EGF-like domain-containing protein;Teneurin-1;Tox-GHH domain-containing protein): WBPaper00025239
- elt-6 (Transcription factor elt-6): WBPaper00004833

Genes expressed here: enriched, WBPaper00061340 (299):
acs-4 adah-1 ahr-1 air-1 air-2 apb-3 asp-4 attf-2 attf-4 B0019.2 bath-38 baz-2 ben-1 bmk-1 brd-1 C07B5.6 C09G4.4 C30A5.10 C38H2.2 C39E9.12 C46C11.4 C49F5.6 C50F4.6 cank-26 ccb-2
ccep-135 cct-1 cct-7 cct-8 cdk-1 cdk-8 cdl-1 cdt-1 cec-5 cec-7 cec-8 ced-8 ceh-44 chaf-1 citk-2 cog-1 col-143 cpf-1 csn-4 ctbp-1 ctf-8 ctsa-1.1 cya-1 cyb-1 cylc-2
cyn-15 cysl-1 ddr-2 dgn-1 dhhc-3 div-1 dlc-5 dnj-28 dpy-26 E01G4.5 ebp-2 edc-3 efl-3 egl-1 egl-5 ekl-5 emb-27 ent-5 enu-3.1 erh-2 F07C6.4 F10G7.5 F11C7.6 F14F7.5 F15A4.2
F21D12.2 F21D12.3 F23B12.4 F26F4.8 F30F8.5 F31D5.1 F31E3.2 F32E10.5 F33A8.7 F35B3.7 F39B2.3 F40F4.7 F40G9.15 F41C3.7 F44E2.10 F45E12.6 F45E4.6 F48E3.6 F52B10.3 F52B5.7 F52G3.1 F53C11.5 F53F4.4 F53G12.9 F54B11.5
F54D5.5 F54E7.9 F55B12.2 F57G12.1 F58E2.5 F59F5.5 fbxa-137 fbxa-210 fbxa-211 fbxb-44 fhod-1 frm-4 fzy-1 gcy-34 H03G16.5 hcp-4 hil-2 hil-3 hil-7 him-1 him-10 hinf-1 his-24 his-32 his-41
his-60 his-72 his-73 hmg-1.1 hmg-11 hosl-1 hphd-1 hsf-1 htz-1 icp-1 ipla-3 irk-1 irld-1 K01A11.1 K01F9.2 K03H1.7 K04C1.3 K09C8.2 kbp-1 kbp-2 kbp-4 klp-19 knl-2 knl-3 kola-3
lem-3 lin-46 lin-5 M01B12.4 M01H9.4 M03A1.8 M03B6.4 mab-20 magu-3 maph-1.1 mcm-4 mdf-2 mdt-8 mec-12 mec-14 mec-15 mec-3 mec-6 mec-7 meic-1 mina-1 mis-12 mix-1 mom-2 mps-2
mrps-14 msra-1 nasp-2 ndc-80 nhr-59 nhr-91 nmtn-1 nmy-2 noca-1 npp-16 npr-10 npr-26 nse-4 nssp-41 orc-3 pezo-1 pfn-1 pif-1 plk-1 plp-1 plr-1 pold-2 pptr-2 pri-1 ptrn-1
R02D5.1 R02F2.1 R03G5.6 R04B3.2 R11G1.2 ral-1 rba-1 rfc-3 rhgf-2 rig-3 riok-1 rmh-2 rnr-1 rsa-1 rsa-2 sas-7 sax-1 sdz-10 sgo-1 smc-3 smc-4 smrn-1 snfc-5 snr-3 soem-1
srlf-24 sti-1 sws-1 swsn-2.2 swsn-9 sys-1 T04F8.9 T05A7.1 T05A7.3 T05B11.7 T08G2.2 T22C8.3 T23G5.3 T23H2.3 T26A5.6 T28B8.1 T28D9.1 tba-1 tbc-19 tbca-1 tmed-13 top-2 tost-1 tpxl-1 tsp-20
tspo-1 ttc-5 ubc-17 ugt-43 unc-129 unc-61 unc-86 unc-96 vab-1 W01D2.3 W03G11.4 W04A8.1 W04A8.4 W08A12.3 wdr-37 wee-1.3 Y105C5A.1268 Y105E8A.28 Y17G9B.2 Y34D9A.8 Y37E11AL.3 Y37E3.30 Y37H2A.1 Y38F1A.4 Y39G10AR.9
Y44A6C.2 Y44E3A.1 Y45G5AM.7 Y47G6A.31 Y50E8A.5 Y51H4A.1 Y53H1A.7 Y54E10BL.3 Y54G11A.1 Y54G9A.5 Y57G11C.36 Y64G10A.7 Y66D12A.1 Y67H2A.10 Y69A2AR.28 Y70C5A.3 Y75B8A.18 zag-1 ZC21.10 ZK666.14 ZK783.7 ZK930.2 ZK930.6 zmp-5

Structure: ABprapapppp
embryonic cell
Identifier: WBbt:0006021
Parent terms: is a embryonic cell
